TUBB3-related tubulinopathy
Homo sapiens, GenCC gene-disease validity submissions

Identifier: MONDO:0100154

Genes (2):
- TUBB3 (tubulin beta 3 class III): definitive (autosomal dominant, ClinGen) PMID:20074521 PMID:20829227
- TUBB (tubulin beta class I): definitive (autosomal dominant, Illumina) PMID:23246003 PMID:26637975
